GOBP_CELLULAR_RESPONSE_TO_ETHER
Homo sapiens, MSigDB 2026.2.Hs, GO biological process

cellular response to ether

Exact source: GO:0071362

Members (11):
AKT1, CAV3, CD4, CFL1, GOLPH3, HNF1A, LARP1, LRRK2, PLCB1, ZC3H12A, ZNF683
